microRNA set: Krit1
Species: Mus musculus
Database: miEAA, miRTarBase mature

microRNAs (2):
- mmu-miR-743a-3p
- mmu-miR-743b-3p
